# regulation of distal tip cell migration (GO:1903354)

Organism: Caenorhabditis elegans
Source: WormEnrichr library GO Biological Process AutoRIF Predicted zscore
Set type: genes predicted for the term from their co-expression with genes already linked to it

Genes (200):
din-1 scd-1 syg-1 lin-17 rig-1 rga-9 hum-6 rgl-1 T19C4.1 atf-2 afd-1 ephx-1 tag-278 igcm-3 F33G12.6 fmi-1 tmem-24 grdn-1 sax-3 ptp-1 hum-4 frm-2 gldi-9 mig-10 syd-2
cdh-3 madd-2 W06H8.6 F25F8.1 gap-2 chts-1 magi-1 T28D6.4 ebax-1 atgp-1 eps-8 F26F12.3 jmjd-3.1 lron-11 aex-3 gogo-1 rbc-1 egl-19 egl-44 unc-53 C11E4.6 ptp-3 sma-1 myrf-2 lrch-1
sup-37 clc-8 lit-1 jph-1 efn-2 blmp-1 unc-33 set-16 tol-1 shn-1 F14B8.5 col-76 rig-3 toca-1 tmc-2 fmil-1 mig-38 ttbk-7 ddr-2 ttyh-1 gei-8 ttx-1 cdh-5 syg-2 mig-6
dpy-21 F10G8.8 plx-2 uig-1 fdgt-1 F43B10.1 cutl-28 tln-1 zfh-2 unc-44 rsf-1 egl-30 daf-19 lrk-1 igcm-1 F46H5.4 ajm-1 zoo-1 vab-3 lin-59 ZK287.1 ltd-1 wdfy-3 cdh-1 hlb-1
ddr-1 prmn-1 Y39G10AR.11 arrd-25 F07C6.4 attf-4 clec-78 nab-1 jac-1 crb-1 apa-2 frm-3 unc-6 ncam-1 bam-2 unc-70 exc-7 ceh-20 asd-2 ftt-2 slo-1 dlg-1 unc-5 smp-1 lrp-2
unc-68 alg-1 hbl-1 mig-15 dep-1 bicd-1 fhod-1 let-526 set-19 tub-2 F11D5.1 W01C8.5 dys-1 unc-112 sym-1 dex-1 F47G4.4 deb-1 F52G3.1 dre-1 K09F5.6 ncx-3 B0198.3 dnbp-1 C08G9.2
noah-1 rrc-1 spc-1 F53B3.5 Y75B8A.6 unc-82 tsp-14 Y64G10A.7 sec-16A.2 snf-1 grh-1 R03H10.2 cbp-1 osg-1 apl-1 klc-2 acy-3 nlr-1 unc-73 max-1 C06B8.7 noah-2 ldb-1 unc-83 sup-12
vab-10 C02B10.3 sma-9 ten-1 W03G11.4 cdh-9 dgn-1 zag-1 dip-2 sdpn-1 wdr-62 gid-2 lam-2 rga-2 F14B4.1 pan-1 frm-5.1 lgl-1 inx-5 miz-1 fln-2 ptrn-1 chd-7 rpm-1 zfp-1
